Organism: Homo sapiens
Source: miEAA, miRTarBase mature

microRNAs (3):
- hsa-miR-144-5p
- hsa-miR-150-5p
- hsa-miR-335-5p

microRNA set: SYNPO2
